# Large subunit mitochondrial ribosomal proteins (MRPL)

Organism: Homo sapiens
Source: HGNC gene groups

References: PMID:11551941.

Members (51):
- GADD45GIP1 (GADD45G interacting protein 1)
- MRPL1 (mitochondrial ribosomal protein L1)
- MRPL10 (mitochondrial ribosomal protein L10)
- MRPL11 (mitochondrial ribosomal protein L11)
- MRPL12 (mitochondrial ribosomal protein L12)
- MRPL13 (mitochondrial ribosomal protein L13)
- MRPL14 (mitochondrial ribosomal protein L14)
- MRPL15 (mitochondrial ribosomal protein L15)
- MRPL16 (mitochondrial ribosomal protein L16)
- MRPL17 (mitochondrial ribosomal protein L17)
- MRPL18 (mitochondrial ribosomal protein L18)
- MRPL19 (mitochondrial ribosomal protein L19)
- MRPL2 (mitochondrial ribosomal protein L2)
- MRPL20 (mitochondrial ribosomal protein L20)
- MRPL21 (mitochondrial ribosomal protein L21)
- MRPL22 (mitochondrial ribosomal protein L22)
- MRPL23 (mitochondrial ribosomal protein L23)
- MRPL24 (mitochondrial ribosomal protein L24)
- MRPL27 (mitochondrial ribosomal protein L27)
- MRPL28 (mitochondrial ribosomal protein L28)
- MRPL3 (mitochondrial ribosomal protein L3)
- MRPL30 (mitochondrial ribosomal protein L30)
- MRPL32 (mitochondrial ribosomal protein L32)
- MRPL33 (mitochondrial ribosomal protein L33)
- MRPL34 (mitochondrial ribosomal protein L34)
- MRPL35 (mitochondrial ribosomal protein L35)
- MRPL36 (mitochondrial ribosomal protein L36)
- MRPL37 (mitochondrial ribosomal protein L37)
- MRPL38 (mitochondrial ribosomal protein L38)
- MRPL39 (mitochondrial ribosomal protein L39)
- MRPL4 (mitochondrial ribosomal protein L4)
- MRPL40 (mitochondrial ribosomal protein L40)
- MRPL41 (mitochondrial ribosomal protein L41)
- MRPL42 (mitochondrial ribosomal protein L42)
- MRPL43 (mitochondrial ribosomal protein L43)
- MRPL44 (mitochondrial ribosomal protein L44)
- MRPL45 (mitochondrial ribosomal protein L45)
- MRPL46 (mitochondrial ribosomal protein L46)
- MRPL47 (mitochondrial ribosomal protein L47)
- MRPL48 (mitochondrial ribosomal protein L48)
- MRPL49 (mitochondrial ribosomal protein L49)
- MRPL50 (mitochondrial ribosomal protein L50)
- MRPL51 (mitochondrial ribosomal protein L51)
- MRPL52 (mitochondrial ribosomal protein L52)
- MRPL53 (mitochondrial ribosomal protein L53)
- MRPL54 (mitochondrial ribosomal protein L54)
- MRPL55 (mitochondrial ribosomal protein L55)
- MRPL57 (mitochondrial ribosomal protein L57)
- MRPL58 (mitochondrial ribosomal protein L58)
- MRPS18A (mitochondrial ribosomal protein S18A)
- MRPS30 (mitochondrial ribosomal protein S30)

Identifier: HGNC group 1994
Parent terms: subgroup of Mitochondrial ribosomal proteins (MRP)
